Organism: Homo sapiens
Source: Rat Genome Database disease ontology annotations
Evidence codes: IAGP association of genotype and phenotype

Genes annotated directly (1):
- HEPACAM (hepatic and glial cell adhesion molecule): IAGP from ClinVar; IAGP from OMIM; IAGP from ClinVar PMID:21419380; 1 more

Disease: megalencephalic leukoencephalopathy with subcortical cysts 2B
A megalencephalic leukoencephalopathy with subcortical cysts characterized by infantile-onset macrocephaly and mildly delayed motor development associated with white matter abnormalities that improve with age, and sometimes mental retardation that has material basis in heterozygous mutation in the HEPACAM gene on chromosome 11q24.
Identifier: DOID:0080317
Synonyms: MLC2B; remitting megalencephalic leukoencephalopathy with subcortical cysts 2B, with or without impaired intellectual development; remitting megalencephalic leukoencephalopathy with subcortical cysts 2B, with or without intellectual disability; remitting megalencephalic leukoencephalopathy with subcortical cysts 2B, with or without mental retardation
Parent terms: is a autosomal dominant disease; is a megalencephalic leukoencephalopathy with subcortical cysts; is a intellectual disability
